Corticotropin Activation of Cortisol Production
Homo sapiens, SMPDB, Enrichment Map gene sets

Identifier: SMP0000310

Genes (6):
GNAS GNB1 GNGT1 MC2R POMC PRKACB
